DAXX (death domain associated protein) (part 1 of 3)
Homo sapiens, GTRD 20.06

Method: at least one ChIP-seq meta-cluster of the factor in the promoter, -1000 to +100 bp from the transcription start site

Bound genes (6246):
TP53INP2, AP006748.1, ZNF530, HSPB1, TMEM248, EDEM3, PPIH, BRPF3, IER2, ENSG00000225975, ENSG00000274605, AC007950.2, FSTL1, LTBP1, DPH3, TLCD2, ZNF260, SLC10A3, ENSG00000183514, SAP30BP-AS1, GTPBP2, CLK3, LNCMB1, MSRB1, VPS52,
CENPQ, NCOR2, LCN2, TATDN1, PEX19, GEMIN2, AC100778.3, SLC49A3, RGP1, SH3BGR, ENSG00000281311, ECI2, LOC124900268, LCIIAR, CCR1, GMNN, GSTA4, CSF2, CLK2, QPCTL, RPS27AP6, SULT6B1, ENSG00000264920, TRIB1, LINC00592,
HDGF, MFN2, TFF3, NAA25, BOLA3-DT, TRIM58, RNU6-40P, MIR762HG, FAM204CP, ZNF593, F2, ENSG00000239969, HIVEP1, STRADB, KLHL41, CLASP1, COPS7A, PSMG3-AS1, AC009812.1, ZNF844, RRP9, ENSG00000278334, TMEM72-AS1, ZNF551, SIKE1,
SNAP47, FOSB, C2CD3, ZSWIM1, HMGA1, PHPT1, SETD5, NBEAL2, PSAPL1, CNOT9, GSDMC, TPRA1, BRCA1, GMDS, SKIDA1, BFAR, RN7SKP192, IDH1-AS1, CCSER2, GOLPH3, ENSG00000249590, C20orf141, MED24, ENSG00000254027, SHPRH,
INTS5, VPS37C, EHMT1, KIF1B, ENSG00000252284, LRRC51, CDV3, FAM185A, GALNT6, CTR9, LINC02482, TRAJ7, IL10RB, CASD1, AC022509.4, TAF2, CRADD, ENSG00000224897, USP54, DNAAF11, AL392172.1, TRIP10, ENSG00000233805, LARS1, BAIAP3,
CEP76, EIF3I, ENSG00000258655, CPTP, NQO2, SGO2, PITRM1, PDCD1, MRPL11, TNFRSF19, STX17, ZNF765, PMM1, FDXACB1, ANKRD37, AMACR, MYADM, FABP6, ENSG00000237166, RTL6, COSMOC, ZNF767P, AC103740.2, SPATA7, HES1,
AP4M1, C16orf95, ENSG00000278991, S100A2, PPFIA3, AC245014.3, NR2F2, SMAD2, RNU6-293P, CDCA2, MUS81, TRAJ61, SZRD1, LINC01635, NOXO1, SLC25A29, ADSS1, NLK, PARP12, CPT1C, ENSG00000213786, AHCY, CIRBP, FGGY, CCDC43,
LRRFIP2, ENSG00000258503, AKAP6, ALG1L1P, ENSG00000233203, ASB1, OTULIN-DT, SSBP4, AC005154.4, SVIL, MSRB3, CALML4, H2BP3, HMCN1, ATP5MGP3, ECM1, ENSG00000279859, CD46, PIDD1, COX5A, ZNF3, RAB11B, ABHD14A, PRDM15, ENSG00000224505,
KLRG1, APP, TTK, KRT80, PGK1, DAGLB, PAX6, RBKS, CTSZ, PACSIN3, TMEM14B-DT, AASS, GSPT1, SLC24A4, ENSG00000234614, AARS2, MTCP1, ETFDH, TUBA3FP, BRD2, ZNF746, AC009093.2, WDFY3-AS1, DMAP1, LINC02889,
STAG3L5P, AC131159.1, MIR3195, RNF125, GLS, DZIP3, GLIS1, ZBTB25, MPP7, LOC105375556, DAXX, TUBB8P1, ZNF677, NKTR, GPAA1, CEP135, RABGEF1, DHFR, AC080013.3, LIPT1, PIEZO2, AGFG1, CDCP1, SYNC, SCRN2,
IRF2BPL, ARHGEF11, USP35, SRSF2, ENSG00000256540, B4GALT4, ARHGAP4, PRP4K, AC008147.1, ENSG00000280139, ENSG00000214145, PBX1, PIRAT1, EIF3D, MIR7-3HG, LGALS8, KCTD2, EIF2AK3-DT, FAM21EP, AC018521.2, ELL2, AL731566.3, TPBG, TSPAN1, ZNF56P,
AC012358.3, ITPR2, MRPS18A, ATP11A, ENSG00000133961, C20orf96, TENT5A, LINC00993, DTNB, CROCCP2, DHX57, MAD1L1, DYNC2I2, SIRPB1, MIF4GD, RAB11A, TGIF1, ENSG00000255992, ACAD9, PABPC1L, LEMD2, PABPC4L, LOC105370532, DUSP6, ENSG00000202360,
ADCY7, IDI1, ENSG00000279699, TBC1D8B, ENSG00000224943, ENSG00000264057, NELFCD, ATP6V1E2, ARHGAP5, RAP1A, CD55, AP003419.3, P2RY6, ZNF763, UBE2I, AL513211.1, ZYX, ABHD8, ENSG00000228667, PPP3CB-AS1, SCAMP1, HDAC1, JPH2, HBP1, SAFB,
TCEA2, ENSG00000224727, FYB1, ENSG00000261645, GAA, S100A16, RAPGEF5, KREMEN1, ENSG00000196741, CAPRIN1, ENSG00000270808, CCN5, MRPL12, VPS13C, PPCDC, NDUFB10, UBE4B, ENSG00000267282, AFTPH, ENSG00000260101, CTSC, RREB1, RNF168, DCAF11, SHC1,
HACE1, ARHGDIA, ERI2, LINC01778, ENSG00000259709, AC087749.2, PHLDB1, TTF2, PRPF6, CCDC9, ENSG00000180867, DCSTAMP, ENSG00000260927, PLXDC1, FRMD6, ENSG00000276784, CDC26, RBBP5, SNED1, GNAL, TACR1-AS1, HSD52, CAPN1-AS1, ENSG00000236153, KLC1,
CPA2, DNAJC17, RNU1-19P, SNX14, ENSG00000256514, FGD5-AS1, AADAT, STAU1, NPEPPS, TRIM34, TGFBR2, AMANZI, AC092140.1, SLC5A3, GRAMD2B, ELK4, SEC24A, ENSG00000237298, MIR7-3, ENSG00000233491, TMEFF2, LINC00662, PKHD1L1, POLR1G, MAP3K20,
CCDC61, UACA, KRTAP2-3, SORL1, PHYHIP, MGST2, WWC2-AS1, TBC1D10B, SEMA5A, LOC124900637, WDHD1, MAP4K5, FAM174B, KCNQ1OT1, COX7C, PMPCB, COA6-AS1, ELN-AS1, SLAMF7, LINC01895, ENSG00000272162, RPAP3, GUSBP5, CDH11, NFIA,
ENSG00000224415, ENSG00000258691, Telomerase-vert, MKNK1, ENSG00000278004, ERGIC1, MICA, ENSG00000230192, TRIM47, RPL21P27, SLC25A35, HOXA-AS3, DCUN1D3, ARHGEF4, ZNF449, RNVU1-2, VMA22, AL138831.1, PRPF31, KPNB1, AGAP3, ALG9, RNU6-107P, CFAP74, HRCT1,
AC131235.3, ENSG00000124593, LINC01569, ARID1A, NMNAT1, GNG5, COX6C, BAZ2A, ENSG00000250622, LINC01562, AL392046.1, RASAL2-AS1, PPBPP2, RBL2, TCP11L2, ALKBH2, AP001267.4, ZNF600, CHKA, SLCO2B1, USP41P, IQCH-AS1, ENSG00000269026, GLB1, MGLL,
TMEM184A, RNGTT, DCK, ENSG00000269945, TTLL13, ENSG00000238141, PCNX4-DT, ZNF414, USP34, BUD31, PRIM2, PPP2R1B, PCOLCE, ARIH2, CSPG4, ENSG00000227589, AL023806.1, PBX3, CCDC15, YWHAG, CSGALNACT1, SNRPB, SLC49A4, SIX5, UBE2R2,
SLIRP, ICMT-DT, MISFA, TENM1, UBB, YTHDF2, ZFYVE16, MIR3921, MPHOSPH8, VARS2, CCDC69, WNT5A, RNF26, LNCATV, MIR6737, RAET1E, RRS1-DT, LINC02015, DLST, LARP4, COQ5, RPF2P2, ARFGAP2, GDE1, TASOR2,
SRC, SREBF1, LOC105375888, SNHG4, OCIAD1, GZF1, NUDT16, AOX1, AC009093.6, MAST3, MIR7845, TCF4, ATP5PO, SNX7, SLC45A4, HSPA5, RGS4, C15orf62, ZBTB35, USF1, ODAD3, SEMA4B, ENSG00000124224, WASHC2A, ARG2,
LRRC1, AP002008.1, YAP1, TMEM156, UAP1, MBTPS1, LINC01730, ST3GAL4, DUSP11, KDM5C, WDR7, AC026765.2, EIF2S1, ENSG00000259251, RNF208, MPHOSPH9, NT5DC3, URGCP, TMEM106B, ENSG00000265888, NR2F6, CLPX, ENSG00000241362, SPAG1, PKN1,
MIR485, UBE2T, LETM1, CREB5, SNRNP40, FUBP3, CTHRC1, TJP2, CYTH4, ENSG00000217801, TMEM87A, PHEX-AS1, RBBP6, UBE2E1, PRANCR, VEGFD, RNU6-369P, ENSG00000271680, SPATA6, DRC3, RNU6-365P, AC009093.4, PIGK, RILP, RNY1P1,
ZNF385D-AS2, LINC00886, RNF114, AHI1, LSM5, LOC105370792, HYAL4, AC005920.1, ZNF160, GRK2, AC004471.1, MIR3165, HLA-V, CAMTA2, AC009511.2, LOC105369908, CDC25C, FAM167A, SLC3A2, ZNF888, TRIM54, AC068724.1, BUB1B, WARS2-AS1, AC003092.1,
DUSP16, TTC39A, PHC2, VTRNA1-2, ZNF25, MFSD6, ENSG00000235420, NAA80, TSLIG2, SMIM31, KLHL12, EDIL3-DT, ZNF141, CEBPZOS, LINC01011, ENSG00000250522, PSMB10, ADAMTS7P4, ANKRD13C-DT, PMAIP1, FBXW7, COG5, ENSG00000260219, ROR1, PTK2,
ENSG00000279450, RANBP1, RGMB, ARHGEF2, HDAC5, FHL2, RNU6-8, KIAA0586, ENSG00000223653, MUC22, DEDD, GHRLOS, TRIM56, STRN4, ATP5PD, DPAGT1, HSD17B4, ADGRL1-AS1, FANK1-AS1, ZMIZ1, SRXN1, AHI1-DT, RPL23AP77, ENSG00000248693, ENSG00000238268,
MBP, IDH1, RCAN1, IVNS1ABP, HELLS, H3-3A, SNORA21, ATL2, DPH5, DPH6, AC064801.1, DNAH7, STK40, TMEM8B, COX4I1, AC020559.1, ENSG00000226822, ARPC5, FECH, ZNF25-DT, ENSG00000230091, TRAV41, ACMSD, LOC124902062, SNRPA1,
AC015936.2, RUNDC3A, TMEM186, SERPINB2, ENSG00000262831, LYRM1, GPR161, ENPP3, UMAD1, STRA6, RNF150, ENSG00000272657, ACY1, SEPTIN9, AC006159.2, AC100791.1, PPM1M, SDK2, ARID1B, TACO1, ENSG00000236643, NOC3L, LHFPL5, ENSG00000259285, CSNK1D,
ARMH3, BLCAP, LINC01484, PIGC, ADI1, KDELR2, AHCYL2, TMEM161B-DT, CREB3L4, HOXA6, WFDC3, SPCS1, OXA1L, N4BP2, DPP9, MEF2D, ADSL, AL160004.1, LASP1, ENSG00000267532, GAS2L3, FMNL3, MEF2C, MSRB2, AKR1A1,
PKP4, RBM6, ITPR3, QSOX2, AC008507.2, C6orf136, PRR13, TRMT2A, CSTF1, RPS7, RALGAPA2, FCHO2, MIR155HG, VGLL4, LAMA3, AC079305.1, CLMP, LOC105379109, PITX1-AS1, PNN, RTL8A, ZNF837, ZBTB10, LINC01485, ENSG00000280284,
EIF4EBP3, DDX27, ZNF709, SBNO1-AS1, FEZ2, PLEKHN1, LBR, ENSG00000245281, GPR108, FBXO27, AL035045.1, SH2D2A, TGILR, NDST1, GSE1, PDLIM5, CSF1R, BCAN-AS2, ADCK2, UQCR11, SEC16A, UQCC5, MINDY3, LOC124900430, PHB1,
FGF13, NUDT8, CCT6A, CCNG1, PKP3, POGLUT2, NKIRAS1, EFL1, UBA6, AC084871.1, MAP7D3, SLC15A4, FIBP, LINC00574, HLA-DMA, MEN1, ITGA6, ATP10A-DT, STYX, PNKD, PDP1, MAML3, ATG7, IL33R, NEDD4L,
ENSG00000238123, TFPT, FAM107A, LINC02873, AL590378.1, CYP26B1, ENSG00000276141, GDPD4, ACAA1, PACRGL, SOD2, ADORA1, ESPN, TM4SF19, TDP2, TXNRD1-AS1, SRSF7, PPFIA1, MBD4, CTDSP1, MYORG, ZHX1-C8orf76, ZNRF2, ZFHX2, PPM1J,
PABPC1, C1RL, ARL2BP, VPS26C, LOC124900414, CADM2, TNFAIP3, CEP170, ARL8B, BCL2L2-PABPN1, MIEN1, ARHGEF7-AS2, ZNF813, AC011337.1, ITGB1, CAPN7, ENSG00000259023, ELL, ENSG00000261691, PTPN12, NINL, RNVU1-14, NEK6, SYNGR2, PCNX2,
UBA5, U2SURP, DNM1, NRAV, MIR5708, GOLGA1, ENSG00000254275, ADH5P3, BCL2L2, EXOC4, SPATA20, TMEM135, MORN2, VPS26B, GDPD1, GABARAPL1, JARID2, GHR, TYMP, TSPAN13, TIGD6, HCP5, INTS11, WNK4, ANKRD18B,
DHFR2, HNRNPDL, TENM4-AS1, TRIM6-TRIM34, ENSG00000271430, DIABLO, TRNP1, PPM1H, BLOC1S5-TXNDC5, SPRYD3, ENSG00000256100, FSD1L, ZHX2, UEVLD, MAP3K4, SRRD, POLM, HOXC10, AL117332.1, GNL1, ENSG00000280326, SYVN1, AC005837.4, LAPTM4A, XDH,
MIR4503, SEMA3B, MINDY2, LOC124900329, STK11, LOC124905119, AL365356.4, TMEM102, C2orf92, AL137071.1, SBF2-AS1, DACT3, NIBAN2, DCST2, LOC101927661, COL4A2, MON1A, FAM216A, MAHAC, DNAJC16, ENSG00000255872, OPTN, ASF1B, ADRM1, NUP93-DT,
PURPL, PDE8A, ENSG00000204055, PTPRH, CRYBB2P1, RCC2-AS1, LINC00629, PSME2, DTWD2, ANAPC11, GCAT, TNFRSF11A, RARRES1, TRIP4, DCAF7, IGBP1, LINC00460, SMIM2-AS1, LOC105370489, ENSG00000261045, ZCCHC2, TMEM39B, N4BP2L2, PRSS3, YAP1-DT,
UBE3D, E2F3, FGD6, MAP3K9-DT, GLOD5, STIM1, ZNF563, LINC02029, GRASLND, KRTAP1-5, SPATA31G1, LOC105372430, ALPK2, UBC, POP4, ENSG00000224207, MECOM, SAMD4A, IST1, CLDN23, SNX29, ENSG00000283234, ARHGEF2-AS1, CFAP97, LINC00964,
ENSG00000223741, AKAP2, CTTN, VPS51, EIF2AK1, ENSG00000254791, ENSG00000236591, TARS1, LINC02983, ZBTB38, LINC01291, WIPF1, ZNF214, SLC12A5-AS1, AP2S1, PTP4A3, SEL1L, SP2, RNU6-1008P, ENSG00000227036, ENSG00000230521, BCKDHB, AC068987.2, TRAF4, PLEKHM1,
CSNK1A1, SHLD2, PVT1, TSGA10, LINC01152, CHMP7, THADA, ENSG00000253702, DHCR24, PCNA, ENSG00000267395, PTX3, CLMB, BZW2, LINS1, NUP50-DT, TERC, GPRC5C, COMMD7, LINC01275, WDR11, CD164, CATSPER1, ENSG00000259641, ELAVL1,
LOC102723834, ELF1, POU2F3, NQO1, WDR17, MIR6821, TYSND1, TUBB3, ZNF669, HHATL, ZNF678, MPDZ, BIN1, PRR29, HPD, LINC01748, ENSG00000179277, MIR4492, CHCT1, TUSC1, BCL9L, ZFAND4, MXRA7, C1orf105, AL157392.3,
AC010976.1, ENSG00000259953, SMOX, RFX1, COMMD3, CERS6-AS1, LOC124902629, RAD51, MIX23, ENSG00000236347, SLC33A2, IFT38, TCEANC, CAPN2, STEAP1, ENSG00000225938, ENSG00000271361, ENSG00000253543, MOCS1, MOB3C, MNAT1, HSD17B7, ENSG00000258993, PCGF5, SLC41A2,
ENSG00000272146, TRIM23, C1QTNF9, TANGO2, TNFRSF10B-AS1, SMPD1, GALNT3, SERP1, LOC107985532, RNA5SP152, TRD-AS1, ADGRV1, PDE4D, TTC39C, ENOPH1, ENSG00000139656, DNAJB4, NAA38, AC138932.5, CAMTA1, MAP3K9, ENSG00000245750, PYM1, ADAP2, CCDC50,
BRIP1, ALDH3B1, TENT5B, AC009318.2, PSPH, ATP7A, TMED7, FBXO24, ZBP1, STX18-AS1, TTI2, EMSY, MSANTD4, ENSG00000206828, PIM3, USPL1, AMN1-AS1, SYNRG, PLA2G6, NUTM1, LOC101930276, RASGRP3, ENSG00000177173, SIPA1L1-AS1, ENSG00000214439,
AKNA, TMEM154, MICOS10, RCHY1, RMRP, HNRNPR, CLIP4, ENSG00000273217, PNISR, RGMB-AS1, FPGS, GJC1, LOC101927434, RAI14, TGFA, KDSR, ZDHHC4, LINC01149, ENSG00000258186, RBAK-RBAKDN, ALDOA, TACC2, NAA40, SLC25A39, RAP1GAP2-AS1,
UQCRC1, RPL27, IGFBP6, CPNE4, IGF1R, MAPK13, ZNF608, LOC124900399, MKLN1, SIAE, OTUD5, FOXO3, AP006621.4, ADAMTS3, CIB1, RNPEPL1, GBA2, LOC124905013, LINC01239, ENSG00000280211, CPLANE2, WAS, ZWILCH, AC002480.4, CYC1,
CDKN2D, ABHD14B, MTARC1, CCDC149, HSF2, KLF2-DT, ABR, SYTL1, KDM5A, AL355303.1, TMEM44, TOP1MT, LINC02608, MIR99AHG, CANT1, DHCR7, ST6GAL2, SIPA1, AC073325.1, MYL2, LNP1, FABP2, ENSG00000226386, THOC6, ENSG00000267375,
SYNJ2BP-COX16, ENSG00000266929, SNAP25-AS1, AC013726.1, AGAP1-IT1, SUN1, LINC02410, AP000431.2, TRAM1, SWI5, TRIM21, SIGLEC15, ENSG00000186854, CYRIB, TAGLN2, AC080013.5, HSF1, PITPNM2, B3GLCT, AL021578.1, MVB12A, KCNIP3, ALKBH4, AL451137.2, ABRAXAS1P1,
TPM3P9, TMBIM6, MARF1, VASP, ZC2HC1C, AC135178.4, TMEM105, MYL12A, WDR83, TNFRSF10B, ASAP1, VMAC, FBXL12, MYG1, GULP1, NOL4L, SLC22A5, BAALC, INPP4B, APOLD1, AC123595.1, ROM1, USB1, UQCC6, ENSG00000267952,
HECW1, NDUFB1, AC099554.1, DDX10, AL356421.2, PLIN4, ITGA7, BNC2, LOC102723878, OS9, LINC02009, KIAA0930, TRAV13-2, TAF9, COQ8B, NDUFS1, JOSD1, FGFR2, CARNMT1, AFMID, HNMT, SNORD55, PML, PLEKHA8, RHOXF1-AS1,
MTFR1, PLEKHG2, CUTA, WDPCP, CREB3L1, SCAT8, NCBP2AS2, SPP1, TRAV9-2, ENSG00000225549, MCRIP2, NR2F2-AS1, TMEM41B, G2E3, FAF2, MMS19, PRSS22, TSPYL5, MIR6782, ENSG00000283142, XXYLT1, SLITRK6, KCNAB2, SNX1, RNF166,
CDR2L, THAP3, LPP, LMO7, FHIT, ENSG00000187534, XIRP2, WEE1, WDR44, OXSM, SLC16A5, MFSD1, TPM3, NLRP14, DDAH2, ENSG00000270269, AL592164.1, ENSG00000274265, SMAD3, RBM17, PYCR2, LINC01111, MAP3K8, ENSG00000226412, FAF1,
CNOT2, SEH1L, ENSG00000240790, LOC101929408, ENSG00000249743, LINC00161, MTFR1L, GMPR, SKI, ANKRD16, DHRS9, AL161937.1, MBD6, LDLR, AKR1B10, BIRC3, FARS2-AS1, AL132712.1, HSD11B1L, IFT74, AC053503.5, EPG5, TTC41P, RUNX1T1, PI4KA,
RBM8A, AC022916.1, MICOS10-DT, LOC124906209, ENSG00000271991, DYNC1LI2, MRPL38, IFT88, AP000766.1, ENSG00000258793, TSNARE1, GATA2, BRINP2, SDHD, LRP10, ZNF550, TMCO6, PALM, ADGRG6, ARL14, AC016831.1, ZNF148, ZNF438, ATP5F1A, METAP2,
AQR, ARHGAP29, TIMP1, NOVA1, C12orf75, ENSG00000226756, ENSG00000268643, PTPN4, PCSK7, C11orf71, ZNF302, ZNF227, ZHX3, LINC00705, ZNF517, EXTL3-AS1, NELFE, GEN1, RSRP1, AP2M1, ENSG00000169093, EMC4, PABPC4, KRABD4, AC068418.1,
RARG, GTF3C3, CTCF, PRR3, SEMA4C, LRRC41, ENSG00000254842, POMP, ENSG00000269755, S1PR2, ENSG00000273961, LOC105369728, SRPRA, ENSG00000274922, CHAF1A, PPP3R1, RIT1, BORCS5, SLC4A4, RUBCNL, PLAT, NR1D1, NCOA4, RPL34, SLC39A14,
ENSG00000273750, RNU6ATAC39P, COQ7-DT, LINC00484, ZNF480, ELF4, BDKRB2, PPARG, GFOD3P, ADGRE5, TINAGL1, ENSG00000140650, INAVA, SHLD3, KHDRBS3, PLSCR4, AC027682.4, SFXN4, ADGRF3, RMC1, F13A1, AC004691.1, ENSG00000272752, ENSG00000248807, TOMM70,
NFIA-AS1, AC010333.3, SSR4, NME1-NME2, CTSD, SORBS2, SDHAP2, HDAC9, GSAP, QTMAN, TFPI, DCAF5, SYNPO, LPIN1, C16orf86, CNOT12, GPATCH8, TRIM62, ADAM15, KAT7P1, AC005921.2, CFAP20, NEDD1, CFAP91, FMN1,
AGPAT1, ZBTB42, GGNBP2, AL139035.1, LGALS3BP, C15orf61, ENSG00000272734, Z99572.1, MIR3928, LRRC71, COL7A1, CASC11, ENSG00000232725, MTCH2, ZNF544, TOM1L2, ENSG00000251405, ENSG00000237775, AC092468.1, TTYH3, LOC101928994, ENSG00000261635, ENSG00000264914, NBR1, AKR1B15,
CYTH1, SLC19A2, SLC16A3, ZNRF1, TMX3, CHCHD1, SDK1-AS1, STARD7, SLC1A7, TMED7-TICAM2, ENSG00000144785, DBI, TSPAN15, IQCE, STAMBP, NAPB, LINC02747, FGB, SORT1, ZNF12, UPF3A, CORO1C, EPHA2, ZBTB40, ENSG00000261423,
LINC01537, ENSG00000254979, UBE2V2, PTPRM, SNX10, SPEG, ENSG00000258957, WDR54, ZNF687, TRMT5, H2BC3, NNMT, KRTAP13-2, MINCR, SIN3B, DHRS11, FAM53B, ROCK2, AC097065.2, LNX1, ARHGAP42-AS1, ZNF586, DUSP28, COX7A2L, ENSG00000267340,
ENSG00000276496, SLC25A36, ENSG00000270069, GANAB, POMT2, CSNK1E, ENSG00000278973, RAB11FIP5, MFSD12, TINF2, GRPEL1, SP6, AL596442.2, RDH13, MORF4L2, ENSG00000217643, TNFRSF9, ZNF430, SDHC, SMC6, FJX1, PICSAR, PSMD8, ITPKB-IT1, ENSG00000197182,
RN7SKP190, MMP13, ZFAS1, LOC100506405, AL158151.3, PLA2G4D, CBX7, KRI1, MPC1, TLK2, NR1D2, TMBIM4, ENSG00000278144, ADCY3, SERPINB8, NBAS, STK11IP, AC104777.1, LINC01790, LINC01234, MKI67, ENSG00000227014, TMEM141, UBA6-DT, MYL12-AS1,
ZFAND6, DENND10, EFCAB14, PRDM10-DT, CCDC59, GALNT9, AC009309.1, RPL4, OTUD6B-AS1, SUMO3, RPL21P18, AL627171.1, AC024575.1, CCBE1, SALL4, P2RY2, PLCD4, ATAD2, ENSG00000215409, NTRAS, ACADM, CD22, ENSG00000238755, KBTBD2, ATP6V1A,
HOMER3, GDF9, AJUBA, TFB2M, SRP72P2, PHACTR4, OOSP1P1, RAD54B, LURAP1L-AS1, MEIS2, SLC8B1, SNORD38A, PRDM8, PSAP, ABCB10, S100P, PRECSIT, MAP4K3-DT, RGL3, ACOX3, EGF, LACTB2-AS1, SLC2A9-AS1, AC037450.1, Z97653.1,
KLHL28, RAD51C, CFB, PPP1CA, MLEC, TXNDC9, ACBD4, DGKG, SPPL3, ZBTB7A, TMEM265, TMEM198, VPS54, PDGFRB, FER1L4, FAM76A, EP400P1, NME2, LRRN4, STXBP5-AS1, GPN3, TAF11, CHMP4B, COL16A1, SCAMP1-AS1,
EVA1A-AS, TNFRSF10A-DT, AF064860.1, SCFD1, PTGES3, CASC3, TRIM26, ARHGAP29-AS1, TRANK1, KIF16B, IMPDH1, MINDY1, LOC105372143, SUN3, LOC388282, NAA30, TYW5, ENSG00000228328, PIM1, AP005264.4, CBFA2T2, POPDC3, MRPS9-AS1, DDX5, ERCC5,
AP001160.3, DGKD, SSBP2, KCTD18, CHD9, LAMB3, USP33, AC087289.5, F3, ANK2, ARSB, PLSCR1, SSH3, DAB2, SNAP91, UGT2B4, RGS17, ENSG00000255292, AC020978.4, AC009126.1, PDAP1, JPX, MAP3K21, MMP1, CLTA,
CDHR2, PALMD, CA2, DDTP1, ATG16L2, IFITM2, TXK, MOB4, SP100, ODAPH, DNAJB5, ENSG00000252139, MYBBP1A, LOC124901990, CRKL, BBC3, ENSG00000261604, ATG12, ZNF816-ZNF321P, CEP41, MRPL41, ORMDL3, USP8, EIF4E, MIR4435-2,
RN7SKP11, SLC4A2, CCDC71, FNIP1, AKR1B1, PGM1, CLEC2D, SPTBN1, CACYBP, CZIB, DYNLT1, ADISSP, GPI, TNFRSF18, EMC1-AS1, AC022007.1, AGO2, DAAM1, DENND2B, C18orf32, TRDJ1, MAB21L3, RNU6-316P, NEMF, NPAS2,
LINC01970, SRRM5, PHF7, FAAP20, CDC42SE1, AC068580.1, RTL10, ENSG00000250910, ZNF41, IFIT1, DNAJA2, ENSG00000272980, ENSG00000279320, PTGR3, EXOC5, EFNB1, ENSG00000214900, C10orf55, SLC9B1, CDKN1B, AC091820.2, TREX1, FRS3, WWTR1, EPS8,
SLC35G1, ENSG00000229647, ECI2-DT, AC004069.1, DRAM2, DUSP21, ENSG00000229015, ENPP1, ZHX1, ZNF747, AHNAK, TRAK2, RASA2, ATXN10, ENSG00000267446, PHLDA3, TMPRSS3, CPPED1, DGCR2, SH3BP4, CRIP2, ZFR, VSIG10, ENSG00000273015, NCEH1,
LOC105376713, ACVR2B-AS1, EP300, ENSG00000259609, ENSG00000250222, RPL37, CCDC102B, ATP6V1D, CRCP, STK4, FUNDC1, LRP11-AS1, CFAP298-TCP10L, MIR584, NAV2, SMCO4, ENSG00000253720, LINC01444, TBC1D1, ENSG00000228624, SPATS2, LIN54, CITED4, TMEM51-AS1, AL355297.2,
TSEN34, ADAMTS12, ENSG00000249345, SPTLC3, C10orf90, GLI3, AL590666.1, RPL13P5, PDIA4, AL162274.1, WASF2, INTS9, STT3B, AP001160.2, ZNF775, RASSF6, CRELD2, LPIN3, MIR3611, AL359706.1, IKBKE, ZNF184, G6PC3, ENSG00000224467, Metazoa_SRP,
MIR1273C, MAZ, AC116036.2, STYXL1, TIGD4, ELP2, RNU7-195P, CHRNA1, LOC124900372, MCAM, LINC02863, APBB3, INPPL1, ENSG00000273049, SKAP2, ENSG00000273998, RNU6-547P, CCN3, PRCD, SSC5D, BACH2, AL139412.1, CCDC107, RALBP1, ENSG00000267174,
SCAP, DDX3X, RBPJ, ADRA1D, CEP43, SNTA1, IQCN, BHLHE41, LAMC2, RPS27, ENSG00000255968, EHBP1, ALPK1, ENSG00000253549, FDPS, CCDC88A, NEU1, ENSG00000257497, ARHGEF10L, BBOF1, S100A6, LRRD1, GTPBP8, LINC01134, TRAC,
TEX26-AS2, AC004917.1, SRSF9, PACSIN2, CTSB, MGME1, CT62, CRYZL1, AC010201.1, LINC01823, AP001372.1, AL359258.2, HEPHL1, SHISA5, AL844908.2, ENSG00000146147, MRS2, GBP6, PIK3CD, MAP4K2, ENSG00000270673, ACOT7, PPP1R15A, BCR, FBLIM1,
RAP2C, TGFBI, ENAH, MCC, KATNBL1, LTB4R2, CLDN5, SIGIRR, PIP4P1, AMZ2P1, EML2, HOXC5, ARL14EPL, TSPAN12, SOX12, PRLR, HYAL3, ANGPTL4, AIMP2, RPL31P43, LOC101927018, CD40, COL13A1, RBM25, ARSG,
CLK1, IMPA2, ZNF670, CBR3-AS1, ACER3, ENSG00000229143, GAB1, HMGXB3, ENSG00000234678, OPHN1, WWP1, ENSG00000255054, TNS2-AS1, SPAAR, KDM4A, AC007570.1, OXCT1, DONSON, NIT2, UBE2V1, KCNIP4, ANKH, PRELID2, XPOT, WWC1,
PLEKHF1, CA12, CA14, ENSG00000198948, FOCAD, ANTXR1, ENSG00000235408, CIRSR, SCML1, PRKAR1A, PRG4, STRIP1, NUP42, ZSWIM3, UGT2B15, C1D, ZNF239, MRFAP1L2, IRF9, RPS19, NEURL2, ENSG00000260641, SETX, TENT5D, ACOT8,
RCOR3, ZNF441, SDSL, MIR5702, MEF2C-AS1, PJA2, PRKACA, ENSG00000260350, ENSG00000196295, ENSG00000226472, APOBEC3C, ALG6, SLC37A1, DNAJC9-AS1, SLC37A2, ZNF37A, MSL1, IGF2BP3, ENSG00000267750, RNU6-92P, SLC35A2, AC009133.4, EFNA5, ENSG00000229931, ATG16L1,
ZNF575, PRSS23, TAFAZZIN, PER1, ENSG00000249209, RHPN2, LRRC2-AS1, FGF14, DENND2C, DPH6-DT, FBXO36, NCKAP5-AS2, SLC66A1, C2orf76, NAGA, ACTR6, DAD1, TICAM1, CLUL1, ZNF674, CCL26, AMN1, NPHP1, FLNA, PROM2
